GO term: positive regulation of endoplasmic reticulum unfolded protein response
Species: Mus musculus
Database: Gene Ontology annotations
Description: Any process that activates or increases the frequency, rate or extent of endoplasmic reticulum unfolded protein response.
Identifier: GO:1900103
Synonyms: activation of ER unfolded protein response; activation of erUPR; positive regulation of ER unfolded protein response; positive regulation of erUPR; up regulation of endoplasmic reticulum unfolded protein response; up regulation of ER unfolded protein response
Parent terms: is a regulation of endoplasmic reticulum unfolded protein response; is a positive regulation of intracellular signal transduction; is a positive regulation of response to endoplasmic reticulum stress
Regulates: positively regulates endoplasmic reticulum unfolded protein response
Child terms with annotated genes: positive regulation of ATF6-mediated unfolded protein response (1); positive regulation of IRE1-mediated unfolded protein response (2); positive regulation of PERK-mediated unfolded protein response (4)
Aspect: biological process
Evidence codes: IEA electronic annotation; ISO sequence orthology; ISS sequence or structural similarity

Genes annotated directly (3):
- Pik3r1 (phosphoinositide-3-kinase regulatory subunit 1): involved in, ISS; IEA; ISO
- Shisa5 (shisa family member 5): involved in, IEA; ISO
- Ern1 (endoplasmic reticulum to nucleus signalling 1): involved in, ISS; IEA; ISO

Further genes annotated to more specific terms (5):
- Tmem33 (transmembrane protein 33)
- Bok (BCL2-related ovarian killer)
- Atf6 (activating transcription factor 6)
- Agr2 (anterior gradient 2)
- Ptpn2 (protein tyrosine phosphatase, non-receptor type 2)
